Organism: Homo sapiens
Source: MSigDB 2026.2.Hs, Human Phenotype Ontology

Members (380):
SAXO6, KIF11, IFT172, SMARCAL1, KAT6A, MED16, SCAPER, SCLT1, SETD5, TRIM32, STX1A, BAP1, BBS12, INTS1, CHRDL1, DNAJC21, ARHGEF18, POMGNT1, CLN3, OTX2, PRDM5, BBS4, ERCC3, PACS2, GDF6,
KMT2B, BUD23, RPGR, KDM5B, KDM2B, LIG4, UBE2T, WAC, RPGRIP1, SLC39A8, BRIP1, MIR184, IFT140, IQCB1, NEK2, PIGQ, EBF3, BRCA1, EFEMP1, EMC1, RFC2, GLI3, PRPF8, CLDN19, PCARE,
EXOSC5, PAX2, PRPF6, RD3, SULT2B1, FANCL, TULP1, AP1B1, H1-4, MBTPS2, ZNF408, FANCA, LZTFL1, POLR3GL, ARCN1, FANCF, MAN2B1, AGBL5, ZFX, ARL2BP, RP2, MERTK, EIF4H, MKKS, TBCE,
FSD1L, PROM1, FANCB, TGM1, BBS7, CRNKL1, CRB1, CFAP20, NIPBL, CFAP418, KLHL7, NRAS, FANCM, PTBP1, SAG, COL8A2, ASPRV1, SEMA4A, PRPF4, DPAGT1, METTL27, RP9, LCA5, ANKRD11, ERCC4,
FIBP, MARK2, SCUBE3, RP1L1, MAG, FANCD2, CDHR1, AEBP1, LRRC8C, CNGB1, IFT88, ABCA12, SHOC2, AARS1, HK1, TRA2B, KDM6B, USH2A, ROM1, SNRNP200, PCYT1A, PPFIA3, COL4A5, ARHGEF2, VSX1,
EYS, PRKAR1B, BRCA2, RP1, CRELD1, MYO1H, LMX1B, HGD, GUCA1B, TFE3, KIAA1549, LIMK1, CCDC47, RNU5B-1, TYR, PDE6B, KIDINS220, AP3D1, CLRN1, IMPDH1, UBE3B, BEST1, SPATA7, ASH1L, RNU6-2,
DYRK1A, GPR143, ADAMTS2, APC2, RFWD3, CNGA3, OFD1, PRPF3, FSCN2, VARS1, CLDN11, TGFBI, ITPR1, BBS2, TBL2, ZEB1, FAAP100, UBAP2L, ELN, RECQL4, CYP4F22, IFT43, SDR9C7, CABP4, EDEM3,
DNAJC30, COL4A1, FLNA, GNB5, STXBP1, ARL6, GTF2IRD1, PBX1, IMPG2, TOPORS, PIEZO2, NPHP1, RHOA, CHD3, TBC1D7, COQ8B, COL1A2, TCF4, RNF2, SLC7A14, GATAD2B, RNU6ATAC, ALDH3A2, RAP1B, MKS1,
CHST14, ZEB2, SDCCAG8, RNU4-2, GTF2H5, ERCC2, ANTXR1, CACNA1F, KERA, TRIM37, BBS10, USP9X, CERKL, CRX, KRAS, MPLKIP, TARS1, TEAD1, JKAMP, INTS11, TUB, RBP3, FDXR, SLC4A11, SETBP1,
CAMSAP1, HRAS, VPS37D, FANCI, NIPAL4, GNPTAB, TCEAL1, ADAMTSL2, RNF113A, FANCE, ARID1B, GTF2I, ZNF513, SLC2A10, EMILIN1, COL9A1, CHST6, GRIA1, BBS9, RAD51, HKDC1, XRCC2, CLIP2, TMEM270, BLOC1S3,
COL3A1, ALOX12B, MAP3K7, MBD5, FBN1, BBS1, SGSM3, GUCY2D, PIGT, PRMT7, PAN2, LRAT, PDE6G, RLBP1, ALMS1, ARPC4, CAMTA1, RDH12, COL9A3, NCF1, FEM1B, NOTCH3, MARK3, ADNP, GRHL2,
RNU6-8, ERI1, PRPH2, FAM161A, AHDC1, LTBP3, IDH3A, NFIX, NR2F1, KIZ, ZNF469, SLC38A8, TTC8, NSD1, SLC25A24, FANCC, PDZD8, ZMIZ1, CEP19, RNU4ATAC, CNGA1, IDH3B, MAD2L2, HDAC4, BAZ1B,
COL17A1, NR6A1, CAPRIN1, RHO, RNU6-9, WDPCP, DBR1, CLDN16, PRCD, AIPL1, ROBO3, TUBA3D, GTF2IRD2, AHR, C1QBP, CAMK2B, PPP2R5D, RPE65, HGSNAT, CA4, CHD4, TNPO2, IMPG1, KCNV2, FBXW7,
CCDC28B, GALNT2, CC2D2A, PALB2, DPYD, IFT27, SLX4, REEP6, DHX38, DHDDS, USP45, NR2E3, OTUD5, AHI1, NEUROD2, NMNAT1, ALOXE3, PITX2, MYT1L, TGFB2, CEP290, GLRB, RAD51C, ARL3, KCNJ13,
IFT74, FANCG, YY1, OVOL2, MAK, RNU6-1, POGZ, ABCA4, ZBTB7A, FKBP6, PRPF31, RGR, PLOD1, LMBRD2, RERE, DSE, CHMP1A, LIPN, TUBB4B, PIK3R1, PPP1R12A, PDE6A, TMEM216, BBIP1, BBS5,
SMG8, NRL, NOG, GTF2E2, CARS1

Set: HP_ABNORMALITY_OF_THE_CURVATURE_OF_THE_CORNEA
Abnormality of the curvature of the cornea
Exact source: HP:0100691
